Organism: Homo sapiens
Source: Harmonizome dataset GO Biological Process Annotations
Set type: biological process
Association: gene-biological process associations from curated gene annotations
Measurement: association by literature curation

Genes (26):
CTNNA3 ITGB3 ITGB7 RNASE10 DSG2 JUP PKP2 CD58 NFASC ITGA4 ITGB1 CD2 ITGAX NRCAM ITGA7 ITGB2 PARVA ITGA5 ITGAV DSP ITGAD DSC2 PERP MADCAM1 GLDN
CD1D

Gene list: heterotypic cell-cell adhesion
The attachment of a cell to a cell of a different type via adhesion molecules. (Gene Ontology, GO_0034113)
Link: http://amigo.geneontology.org/amigo/term/GO:0034113
